Relations of Homo sapiens CACNA2D2 in curated interaction databases, through Pathway Commons

CACNA2D2 interacts with ALKAL2 (BioGRID) [PMID 33961781]; APOM (BioGRID) [PMID 33961781]; B3GALT4 (BioGRID) [PMID 33961781]; B3GAT2 (BioGRID) [PMID 33961781]; BAGE2 (BioGRID) [PMID 33961781]; BIRC3 (BioGRID) [PMID 30948266]; BRICD5 (BioGRID) [PMID 33961781]; BTNL2 (BioGRID) [PMID 33961781]; BTNL8 (IntAct/BioGRID) [PMID 26186194, 28514442, 33961781]; CANX (BioGRID) [PMID 35271311]; CBLN4 (BioGRID) [PMID 33961781]; CD160 (BioGRID) [PMID 33961781]; CLGN (BioGRID) [PMID 33961781]; CTSG (BioGRID) [PMID 33961781]; DEFA1 (IntAct/BioGRID) [PMID 28514442, 33961781]; DEFA1B (IntAct/BioGRID) [PMID 28514442, 33961781]; DEFB107A (BioGRID) [PMID 33961781]; DEFB107B (BioGRID) [PMID 33961781]; DEFB109B (BioGRID) [PMID 33961781]; DEFB110 (BioGRID) [PMID 33961781]; DEFB123 (BioGRID) [PMID 33961781]; DEFB135 (BioGRID) [PMID 33961781]; DHFR2 (BioGRID) [PMID 33961781]; DIPK1A (BioGRID) [PMID 33961781]; DNASE1L1 (BioGRID) [PMID 33961781].
CACNA2D2 interacts with EDDM3A (BioGRID) [PMID 33961781]; EDDM3B (BioGRID) [PMID 33961781]; FBXO2 (BioGRID) [PMID 33961781]; FIBIN (BioGRID) [PMID 33961781]; FUT8 (BioGRID) [PMID 33961781]; HLA-DPB1 (BioGRID) [PMID 33961781]; HLA-DRB1 (BioGRID) [PMID 33961781]; HNF4A (BIND) [PMID 14988562]; HNRNPL (BioGRID) [PMID 28611215]; HYOU1 (BioGRID) [PMID 33961781]; IFNE (BioGRID) [PMID 33961781]; IGHA1 (IntAct) [PMID 15174051]; INSL5 (IntAct/BioGRID) [PMID 28514442, 33961781]; ISLR (BioGRID) [PMID 33961781]; LLCFC1 (BioGRID) [PMID 33961781]; LY86 (BioGRID) [PMID 33961781]; LYZL1 (BioGRID) [PMID 33961781]; LYZL2 (BioGRID) [PMID 33961781]; MFAP4 (BioGRID) [PMID 33961781]; NCR3 (BioGRID) [PMID 33961781]; NDP (BioGRID) [PMID 33961781]; NMS (BioGRID) [PMID 33961781]; PATE1 (BioGRID) [PMID 33961781]; PATE2 (BioGRID) [PMID 33961781]; PDGFRA (BioGRID) [PMID 33961781].
CACNA2D2 interacts with PKD1L1-AS1 (IntAct/BioGRID) [PMID 28514442, 33961781]; PLA2G5 (BioGRID) [PMID 33961781]; PNLIPRP1 (IntAct/BioGRID) [PMID 28514442, 33961781]; PON2 (IntAct/BioGRID) [PMID 26186194, 28514442, 33961781]; PRG2 (BioGRID) [PMID 33961781]; PSCA (BioGRID) [PMID 33961781]; PTCH1 (IntAct/BioGRID) [PMID 26186194, 28514442, 33961781]; PTPRK (IntAct/BioGRID) [PMID 26186194, 28514442, 33961781]; RLN1 (BioGRID) [PMID 33961781]; RNASE13 (IntAct/BioGRID) [PMID 26186194, 28514442, 33961781]; SCGB1D1 (IntAct/BioGRID) [PMID 28514442, 33961781]; SCGB1D4 (IntAct/BioGRID) [PMID 28514442, 33961781]; SDF2L1 (BioGRID) [PMID 33961781]; SFTPC (BioGRID) [PMID 33961781]; SIRPD (BioGRID) [PMID 33961781]; SLURP1 (BioGRID) [PMID 33961781]; TAFAZZIN (BioGRID) [PMID 26186194, 33961781]; TANK (IntAct/BioGRID) [PMID 30561431]; TMEM106A (BioGRID) [PMID 33961781]; TMEM25 (IntAct/BioGRID) [PMID 26186194, 28514442, 33961781]; TNIP1 (IntAct/BioGRID) [PMID 30561431]; TRGV3 (BioGRID) [PMID 33961781]; UPK2 (BioGRID) [PMID 33961781]; USP2 (BioGRID) [PMID 25366495].